Organism: Homo sapiens
Source: Enrichr library Orphanet Augmented 2021
Set type: genes associated with a disease
Resource: http://www.orphadata.org/

Genes (101):
GIPC2 CDH17 CFTR GRHL2 STX19 TOX3 PRR15L MUC20 PHGR1 SLC13A2 CDX1 SLC44A4 ADH1C IL33 SLC34A2 SLC26A3 TMEM238L MUC13 PPP1R1B MUC4 CP SLC17A4 DMBT1 TRIM31 B3GALT5
UGT1A10 ALDOB FAM3D UCN3 TMEM125 GPX2 TMPRSS2 HNF1B TMPRSS4 SI CLCA1 FABP1 HNF4A ABO MAB21L4 USH1C ARHGEF38 ACE2 BNIP5 MS4A8 FUT3 CYP2C18 CEACAM7 SACK1E MYO5B
GJB1 RNF186 CDH1 ANXA13 MUC17 PIGR PROM1 CAPN13 LRRC31 FMO5 ERBB3 KRT20 MYH14 IHH IYD NXPE1 REG1A MEP1A EPS8L3 VWA2 A1CF CAPN8 SLC51B HNF4G HSD17B2
TSPAN8 ELF3 CLRN3 MUC2 AGR3 CHP2 CLCA4 HMGCS2 FAM3B SPINK1 ST6GALNAC1 SLC5A1 FUT2 POF1B GUCA2A CYP2C9 PRSS8 APOBEC1 LRATD1 CYP3A5 GSTA1 DUOX2 ATP10B CGN MOGAT2
ERN2

Set: Aquagenic palmoplantar keratoderma ORPHA:498359
